Organism: Schizosaccharomyces pombe
Source: Gene Ontology annotations
Aspect: biological process
Evidence codes: IBA biological aspect of ancestor

Genes annotated directly (2):
- gdt1 (GDT1-like protein): involved in, IBA
- gdt2 (GDT1-like protein): involved in, IBA

GO term: Golgi calcium ion transport
The directed movement of calcium ions (Ca2+) into, out of or within the Golgi apparatus.
Identifier: GO:0032472
Synonyms: Golgi calcium transport
Parent terms: is a calcium ion transport
Child terms with annotated genes: Golgi calcium ion transmembrane transport (1)
